Organism: Homo sapiens
Source: Enrichr library Rummagene transcription factors
Set type: gene sets mined from supplementary tables of open-access papers
Resource: https://rummagene.com/

Genes (27):
- ZNF735 (zinc finger protein 735)
- ZNF880 (zinc finger protein 880)
- ZNF679 (zinc finger protein 679)
- ZNF286A (zinc finger protein 286A)
- ZNF296 (zinc finger protein 296)
- ZNF287 (zinc finger protein 287)
- ZNF324 (zinc finger protein 324)
- ZNF3 (zinc finger protein 3)
- ZNF317 (zinc finger protein 317)
- ZNF722 (zinc finger protein 722)
- ZNF280B (zinc finger protein 280B)
- ZNF275 (zinc finger protein 275)
- ZNF277 (zinc finger protein 277)
- ZNF32 (zinc finger protein 32)
- ZNF286B (zinc finger protein 286B (pseudogene))
- ZNF486 (zinc finger protein 486)
- ZNF319 (zinc finger protein 319)
- ZNF282 (zinc finger protein 282)
- ZNF280D (zinc finger protein 280D)
- ZNF318 (zinc finger protein 318)
- ZNF292 (zinc finger protein 292)
- ZNF281 (zinc finger protein 281)
- ZNF506 (zinc finger protein 506)
- ZNF276 (zinc finger protein 276)
- ZNF280C (zinc finger protein 280C)
- ZNF324B (zinc finger protein 324B)
- ZNF322 (zinc finger protein 322)

Set: PMC10247733-41408 2023 863 MOESM2 ESM.pdf-570-ZNF274 ZNF274
Study: PMC10247733
